phospholipase binding (GO:0043274)
Mus musculus, miEAA, GO Annotations indirect mature

microRNAs (57):
- mmu-miR-697
- mmu-miR-541-5p
- mmu-miR-223-3p
- mmu-miR-23a-3p
- mmu-miR-3473a
- mmu-miR-3964
- mmu-miR-9-5p
- mmu-miR-7a-1-3p
- mmu-miR-741-3p
- mmu-miR-24-3p
- mmu-miR-377-3p
- mmu-miR-1936
- mmu-miR-329-3p
- mmu-miR-196b-5p
- mmu-miR-124-3p
- mmu-miR-136-5p
- mmu-miR-3074-2-3p
- mmu-miR-539-5p
- mmu-miR-876-3p
- mmu-miR-151-5p
- mmu-miR-148a-3p
- mmu-miR-7b-5p
- mmu-miR-7a-2-3p
- mmu-miR-706
- mmu-miR-3093-5p
- mmu-miR-362-3p
- mmu-miR-669c-5p
- mmu-miR-5110
- mmu-miR-362-5p
- mmu-miR-149-5p
- mmu-miR-882
- mmu-miR-340-5p
- mmu-miR-669n
- mmu-miR-129-5p
- mmu-miR-546
- mmu-miR-15a-5p
- mmu-miR-1199-5p
- mmu-miR-122-5p
- mmu-miR-196a-5p
- mmu-let-7b-5p
- mmu-miR-204-5p
- mmu-miR-297a-5p
- mmu-miR-140-5p
- mmu-miR-1194
- mmu-miR-126a-5p
- mmu-miR-17-5p
- mmu-miR-3470b
- mmu-miR-758-3p
- mmu-miR-185-5p
- mmu-miR-425-5p
- mmu-miR-181a-5p
- mmu-miR-34b-5p
- mmu-miR-21a-3p
- mmu-miR-23b-3p
- mmu-miR-3087-3p
- mmu-miR-211-5p
- mmu-miR-301b-3p
